visual learning
Gallus gallus, Gene Ontology annotations

Any process in an organism in which a change in behavior of an individual occurs in response to repeated exposure to a visual cue.

Identifier: GO:0008542
Parent terms: is a visual behavior; is a associative learning
Aspect: biological process
Evidence codes: IEA electronic annotation; ISS sequence or structural similarity

Genes annotated directly (1):
- PLN (phospholamban): involved in, ISS; IEA

Genes annotated directly: involved in, IEA (7):
SYNPO, NOG, DEAF1, CHRNB2, CHRD, FOXB1, NETO1
